Set: regulation of B cell activation
Species: Homo sapiens
Database: Harmonizome dataset GO Biological Process Annotations 2023
Description: Any process that modulates the frequency, rate or extent of B cell activation. (Gene Ontology, GO_0050864)
Link: http://amigo.geneontology.org/amigo/term/GO_0050864
Set type: biological process
Association: gene-biological process associations from curated gene annotations
Measurement: association by literature curation

Genes (26):
- SAMSN1 (SAM domain, SH3 domain and nuclear localization signals 1)
- THEMIS2 (thymocyte selection associated family member 2)
- LAPTM5 (lysosomal protein transmembrane 5)
- BANK1 (B cell scaffold protein with ankyrin repeats 1)
- FOXJ1 (forkhead box J1)
- IL10 (interleukin 10)
- TNIP2 (TNFAIP3 interacting protein 2)
- AHR (aryl hydrocarbon receptor)
- NOD2 (nucleotide binding oligomerization domain containing 2)
- SLAMF8 (SLAM family member 8)
- FCGR2B (Fc gamma receptor IIb)
- IL4I1 (interleukin 4 induced 1)
- FCRL3 (Fc receptor like 3)
- IL6 (interleukin 6)
- ZFP36L2 (ZFP36 like 2 zinc finger CCCH-type)
- IL4 (interleukin 4)
- ZFP36L1 (ZFP36 like 1 zinc finger CCCH-type)
- TNFAIP3 (TNF alpha induced protein 3)
- SH3KBP1 (SH3 domain containing kinase binding protein 1)
- TNFSF4 (TNF superfamily member 4)
- SUPT6H (SPT6 homolog, histone chaperone and transcription elongation factor)
- CD22 (CD22 molecule)
- MZB1 (marginal zone B and B1 cell specific protein)
- CD19 (CD19 molecule)
- IKZF3 (IKAROS family zinc finger 3)
- TLR9 (toll like receptor 9)
